Gene signatures from one study
Organism: Homo sapiens
Source: MSigDB 2026.2.Hs, chemical and genetic perturbations
Publication: Gaussmann A et al., PMID 17130830

The reciprocal chromosomal translocation t(4;11) is correlated with infant, childhood, adult and therapy-related high-risk acute leukemia. Here, we investigated the biological effects of MLL.AF4, AF4.MLL or the combination of both reciprocal fusion proteins in a conditional in vitro cell culture model system. Several parameters like cell growth, cell cycling capacity, apoptotic behavior and growth transformation were investigated under physiological and stress conditions. Co-transfected cells displayed the highest resistance against apoptotic triggers, cell cycling capacity and loss-of-contact inhibition. These analyses were complemented by gene expression profiling experiments and specific gene signatures were established for each of the three cell lines. Interestingly, co-transfected cells strongly upregulate the homeobox gene Nanog. In combination with Oct4, the Nanog homeoprotein is steering maintenance of pluripotency and self-renewal in embryonic stem cells. Transcription of Nanog and other stem cell factors, like Oct4 and Bmi1, was verified in biopsy material of t(4;11) patient cells which express both reciprocal t(4;11) fusion genes. In conclusion, the presence of both reciprocal MLL fusion proteins confers biological properties known from t(4;11) leukemia, suggesting that each of the two fusion proteins contribute specific properties and, in combination, also synergistic effects to the leukemic phenotype.

GAUSSMANN_MLL_AF4_FUSION_TARGETS_A_DN
Down-regulated genes from the set A (Fig. 5a): specific to cells expressing MLL-AF4 fusion protein alone. Source: Table AS. Study organism: Mus musculus.
92 genes: AARS2, ACOT2, AGMO, AHRR, ALDH1A1, ANKS3, APLP1, ASRGL1, ATF3, B4GALNT4, C16orf89, C1QTNF3, C3orf38, CABLES1, CAMK4, CD59, CDH17, CEP72, COL19A1, COL2A1, COLEC10, CPEB2, CSDC2, CXADR, CYP2C18, DCC, DDX18, DRC9, EFNA5, ENDOD1, ENPP2, EPPK1, ERLEC1, ESR1, FAM107A, FBXO2, FKBP10, GALNT13, GTSF1, HIRA, HLA-B, HLA-DMA, HOXD13, ITGB5, ITIH5, KCNMB1, KLF2, KRTAP1-3, LAMA5, LCP1, LMF1, LOXL4, LRATD2, LRRN4CL, LYZ, MACC1, MLIP, MYO1D, NAT1, NPTXR, NTN4, PARM1, PCOLCE2, PDE4B, PGBD5, PHLDA2, PLEKHA7, PPM1L, PYCR1, RACGAP1, RASGRP3, SCARB2, SDSL, SEMA3C, SEMA3D, SH3BGR, SLAMF9, SLC2A3, SLC4A10, SLC67A1, SLIT3, SOD3, SPEF2, TACC1, TENT5A, TGFB2, TSPAN13, UPK3B, VAV3, WNT7B, WSCD2, ZNF746

GAUSSMANN_MLL_AF4_FUSION_TARGETS_A_UP
Up-regulated genes from the set A (Fig. 5a): specific to cells expressing MLL-AF4 fusion protein alone. Source: Table AS. Study organism: Mus musculus.
197 genes: EMC9, ZMYM2, GAS2L3, PLGRKT, MYOCD, USP14, GOT2, WASL, MYH9, MAOA, ACO1, HOXA7, FJX1, PACC1, TNRC6A, KDM5C, TUBB2B, AP1S3, PRELID2, MNDA, WLS, TDRKH, FHDC1, LYSMD2, CCL7, ANKRD29, HTRA1, TTC9, ANKRD28, RPL15, RP2, ERICH3, CCL2, SBSPON, ST3GAL6, HDAC2, CLSTN1, GDA, MBTPS2, PRPF3, MND1, PRTG, SMOC2, ZNF780A, MYO5A, ZNF286A, TP53, YTHDC2, CXCL12, APC, NID1, ANK3, RTP4, PAK5, RNF130, BRD8, ATP7A, GLA, RGS2, SBNO2, HBEGF, IGFBP7, SYT12, DYNLT3, GMDS, TNFAIP2, PLPP3, CMBL, SETD5, MARK1, THOC1, GJB2, YES1, NIPAL1, B3GAT1, ARHGAP32, EBF1, RPGR, SLC20A1, MAU2, ZDHHC20, NR2C2, CA5B, VEGFD, AKR1B10, NAV3, TSR2, FLT1, WDR37, LHX9, MATR3, PCSK6, NCAM1, EMP2, TGM2, KAT7, P4HTM, CNRIP1, DTNA, PLXNA2, TRIM44, CRYAA, PDK1, SLBP, SPDYA, TRIM9, HOXA10, DNAAF19, GALNS, BTBD7, AKAP17A, PITRM1, CHD8, ARSJ, WAC, EN1, ID2, SLC43A3, CCT3, GK, CPSF6, CFAP91, MAPDA, CD209, JMJD1C, SCRG1, DNAJA4, ZNF467, LIG3, CEACAM21, PDE8A, ZNF454, SRRM2, HUWE1, RNF138, DTL, KMT5A, OLIG2, NRP1, S1PR3, ENPP5, DISP1, STRBP, GSDME, EID2, TRIM2, EGR1, STEAP2, RMDN1, NAP1L3, CENPE, TPGS2, JAM2, P3H2, GLB1L, KIF24, CRYL1, SYAP1, THBS2, SH3KBP1, RIF1, WDR33, C1QL3, TCAF1, PITX2, WIPF1, GPRIN3, PFKFB2, ZNF22, PCDH19, C3AR1, GATA6, SNHG14, HLA-B, SORD, MOSPD2, MAPRE2, ADGRL4, ANKRD50, CAMK1D, RBMX, SLCO1A2, CSGALNACT1, MANBA, LYN, NR3C1, ZNF518A, C12orf42, SSX2IP, TNFAIP8, GNPDA2, C2CD3, ARRDC3, CCN1, QNG1, ATP6V1B2, PPM1H

GAUSSMANN_MLL_AF4_FUSION_TARGETS_B_DN
Down-regulated genes from the set B (Fig. 5a): specific signature shared by cells expressing either AF4-MLL or MLL-AF4 fusion proteins. Source: Table BS. Study organism: Mus musculus.
8 genes: ADH7, NIBAN1, NUPR1, PLSCR4, SH3BP5, TAF9B, TRIP12, WNT5A

GAUSSMANN_MLL_AF4_FUSION_TARGETS_B_UP
Up-regulated genes from the set B (Fig. 5a): specific signature shared by cells expressing either AF4-MLL or MLL-AF4 fusion proteins. Source: Table BS. Study organism: Mus musculus.
27 genes: TCN2, ZNF385B, XIST, COL11A1, PPP1R3C, CLEC2D, USP9X, NUS1, GABRA6, DNAJC12, RANBP2, ADAM12, RUNX3, OMD, ENPP1, HEATR6, IRGM, PROKR1, GALNT12, CIB2, RBM47, BTG1, PARP12, CD79B, WNK3, CRLF1, NRXN1

GAUSSMANN_MLL_AF4_FUSION_TARGETS_C_DN
Down-regulated genes from the set C (Fig. 5a): specific to cells expressing AF4-MLL fusion protein alone. Source: Table CS. Study organism: Mus musculus.
21 genes: MLF1, SLC7A11, NPY1R, CHAC1, TLE4, UCHL1, ERO1A, IAPP, KLHL4, IFI16, AHI1, ARHGAP22, DSCAML1, RNF187, CYS1, ASNS, GREM2, CCDC7, PLCL1, ERMP1, BCS1L

GAUSSMANN_MLL_AF4_FUSION_TARGETS_C_UP
Up-regulated genes from the set C (Fig. 5a): specific to cells expressing AF4-MLL fusion protein alone. Source: Table CS. Study organism: Mus musculus.
174 genes: SDC1, SRSF11, TUBG2, ERBIN, MIR100HG, RASL12, FLT4, PUF60, SCRN3, ACTN3, FAM20A, HYPK, INO80, PPP1R16A, MIR22HG, RPRD2, BNIP2, E2F6, RMND1, COTL1, FKBP14, PRP4K, YWHAZ, MFSD8, FGD3, BRD2, PPP1R3F, NXN, ZC3H11A, PHIP, ZMAT2, MSLN, SH3BGRL2, PTHLH, UGDH, KANK3, MAP2K4, COX11, SOX7, PER1, PRPF40B, YIPF4, PLAU, UBE2D3, IFITM1, ITGA1, ZBTB38, LFNG, YIPF2, SLC11A2, TCF7, RREB1, CTSF, NEMF, DNMT3A, TRPM5, TLL1, RBM10, NCK1, FNDC3A, RORA, CSNK1A1, CPT1A, SMR3B, DAPP1, MALAT1, ECRG4, RAB3IL1, MEOX1, MRPS15, HSPA1A, RPS15A, CCAR1, TPK1, BUB3, GPSM1, SNX13, PRKAG1, TCL1B, PRPF38B, CA9, IER5L, COL5A1, LRCH1, NETO2, TENT2, DPY19L3, LRRC63, H2BC13, ERGIC2, EMC7, TEC, KCTD3, BRDT, CALU, UNC13B, CLDN10, RFX3, PTPRD, NEK7, KLF12, TNFRSF19, TOMM20, NES, PIK3CA, B3GALT1, NKTR, NFKBIE, LCORL, TXLNB, DMP1, FOXN3, PDZD2, LPIN1, B4GALNT1, ACAA1, TIMP3, ZNF182, CDC42EP2, FBXL3, DNAJC3, FAM13C, CCDC125, TP73, RASSF3, NHERF2, IFITM3, CASTOR2, PSMD7, CHMP5, CGAS, SPEG, PDLIM5, B3GAT3, STAT3, STAG1, FKBP7, PLD3, DDAH1, LRIG1, PDE1C, PPP1R13B, CRYBG1, IFNAR1, LACC1, MACROH2A2, FAM149A, TSNAXIP1, RPS20, COL27A1, TMC6, ALG14, LYSMD1, USP3, MXRA7, SACM1L, PLEC, TCF4, NEDD9, GPR45, CXCL10, GLIS3, GGNBP2, FAT4, BTF3L4, METTL27, SLC12A6, RPS6KA5, MAP4K5, NEUROD1, ZIC3, PDCD6IP, WDR6, MAP3K1

GAUSSMANN_MLL_AF4_FUSION_TARGETS_D_DN
Down-regulated genes from the set D (Fig. 5a): specific signature shared by cells expressing MLL-AF4 alone and those expressing both MLL-AF4 and AF4-MLL fusion proteins. Source: Table DS. Study organism: Mus musculus.
9 genes: GPC1, APOBR, PXYLP1, SLC35H1, GPC6, CCNY, DUSP4, ALDH1A1, AFP

GAUSSMANN_MLL_AF4_FUSION_TARGETS_D_UP
Up-regulated genes from the set D (Fig. 5a): specific signature shared by cells expressing MLL-AF4 alone and those expressing both MLL-AF4 and AF4-MLL fusion proteins. Source: Table DS. Study organism: Mus musculus.
38 genes: ADCYAP1, ADRA2C, ARNT2, CA13, CD302, CD74, CDC14A, CYP2B6, DRD2, EIF4G3, EPHB6, EVA1A, EVA1B, F5, FABP4, FBXO45, FGF9, GPR153, HECW1, KCNAB1, LOXL2, LXN, MED13, NPR3, PABPC4L, PDE6B, PDXP, PERP, PLA2G7, POPDC3, QPCT, RAB9B, RIMS4, SERPINE2, SLC16A12, SSBP2, VSIR, XPO7

GAUSSMANN_MLL_AF4_FUSION_TARGETS_E_DN
Down-regulated genes from the set E (Fig. 5a): specific signature shared by cells expressing either MLL-AF4 or AF4-MLL fusion proteins alone, and those expressing both fusion proteins. Source: Table ES. Study organism: Mus musculus.
22 genes: COL6A3, RAB3B, GPT2, SGK3, GPNMB, TUBB3, STBD1, ITM2A, ARMCX4, ANGPTL6, VLDLR, MORC4, SERPINB9, TRIB3, PLAGL1, IGFBP4, PEG3, DACH2, NEO1, MGST1, TAF7L, CDSN

GAUSSMANN_MLL_AF4_FUSION_TARGETS_E_UP
Up-regulated genes from the set E (Fig. 5a): specific signature shared by cells expressing either MLL-AF4 or AF4-MLL fusion proteins alone, and those expressing both fusion proteins. Source: Table ES. Study organism: Mus musculus.
98 genes: ABCA1, ADGRE5, ADGRG2, ADM, AKIP1, ASB5, ASPN, ATP1B1, BEND5, C1S, CARNS1, CCL5, CD34, CDH11, CDH3, CEMIP, CLEC11A, CLU, COLEC12, CP, CRIP1, CRYAB, CTBS, CTHRC1, CXCL6, CYP7B1, EGR3, ENPP1, EPHA1, FABP3, FLRT3, FOS, FOXRED2, GAL3ST4, GAS2, GCA, GNRHR, GRB14, HAS2, HDAC9, HEY1, HSPA1B, ID4, IFIT1B, IL13RA1, IL7, INTS12, ISLR, KCNF1, KCTD12, KDM6A, L1CAM, LMCD1, MAN1C1, MEDAG, MTUS2, MYO1B, NIPAL4, NPNT, NREP, NTN1, NUDT7, OCIAD2, PCDHB4, PDE10A, PDGFRA, PDGFRL, PLB1, PMAIP1, POPDC1, POSTN, PPIG, PROCR, PTN, RAB40B, RASL11A, RCAN2, RGCC, RIOX1, RNF144B, S100A10, SEMA3B, SERPINA3, SERPINB6, SFRP1, SFRP2, SLC1A6, SLC38A4, SLC5A7, SORBS2, SORCS2, SULF1, SVEP1, TBX20, TGFBI, TMT1A, YIPF5, ZC2HC1A

GAUSSMANN_MLL_AF4_FUSION_TARGETS_F_DN
Down-regualted genes from the set F (Fig. 5a): specific signature shared by cells expressing AF4-MLL alone and those expressing both AF4-MLL and MLL-AF4 fusion proteins. Source: Table FS. Study organism: Mus musculus.
36 genes: SH3GL3, ATF5, AKR1B10, VEGFC, MYOM2, GLCE, GADD45A, TMEM47, OPN3, RRAGD, HTATIP2, CA6, SYCP3, CLEC5A, NAP1L2, LHFPL2, ALDH1L2, GSTA2, TFPI, AMPD3, MIGA1, CD53, RAET1E, SERPINB2, FGFBP1, NNMT, GSTA1, AGAP1, TSPAN12, LPL, TWIST2, SERPINB9, GHITM, CTH, ABCB8, ERO1A

GAUSSMANN_MLL_AF4_FUSION_TARGETS_F_UP
Up-regualted genes from the set F (Fig. 5a): specific signature shared by cells expressing AF4-MLL alone and those expressing both AF4-MLL and MLL-AF4 fusion proteins. Source: Table FS. Study organism: Mus musculus.
184 genes: ABLIM1, ACTG2, ADAMTS2, ADAMTS4, ADAMTSL4, ADGRG6, ADGRL3, AFAP1L2, AHR, ARFGAP3, ARHGAP28, ARHGEF3, ARSB, ATP8B4, AUTS2, BHLHE22, BMP4, BMPER, BTG2, BTN1A1, C1orf54, C1QTNF1, CACNA1G, CARD10, CASP12, CAST, CDA, CDC50A, CDHR4, CEBPD, CLIP4, CLMN, CNN1, CNP, COL3A1, COL6A1, COL6A2, CSAD, CTSH, CX3CL1, DAB2, DECR1, DKK3, DNASE2, DRAM1, DYSF, ECHDC2, ECM1, EGFR, EMILIN2, ENTREP3, ENY2, EPHA4, EPN3, F2RL1, FAM43A, FBLN1, FBLN7, FCGRT, FEZ1, FGF5, FMOD, FST, GAS1, GAS6, GJB3, GM2A, GPC4, GSTM1, GSTT1, H1-2, H2BC4, HNRNPA3, HS6ST2, IFI44, IFIH1, IFT70B, IL17RD, IL18, IL4R, ISG15, JARID2, KDM7A, KIAA1671, KLHL30, L3HYPDH, LDB3, LGALS3BP, LGALS9, LHX9, LIFR, LMO7, LOX, LRRCC1, LTBP2, LY6E, MAP3K8, MAPK12, MATN2, MEG3, MFAP2, MFAP5, MME, NCKAP5, NDRG4, NFKBIZ, NPR3, NR4A3, NSD1, NT5E, NUAK1, OGN, OLFML3, OPTC, OR51B2, OSMR, OSR1, OTOR, PCDHB15, PCDHB18P, PCID2, PCNX1, PCTP, PDGFB, PIBF1, PIK3IP1, PIR, PLAC9, PLAT, PLCE1, PLCG2, PLEKHA6, PLSCR1, PLXDC2, PNRC1, PREX2, PRICKLE1, PRRC2C, PSTPIP2, PTP4A3, RBM26, RCBTB2, RGS4, RNF150, RRAD, RSRP1, S100A13, S100A16, SCARA3, SCN3A, SDF4, SELENOP, SERF1A, SERPINB1, SLC16A4, SLC1A3, SLC7A2, SNTA1, SPPL2A, SPRY1, SSBP4, ST3GAL5, STING1, SYNM, SYNPO, TCP11L2, TDRD3, TEK, TGFB3, TLE2, TLR1, TMEM141, TMEM154, TMEM176A, TMEM176B, TNFRSF11B, TOX, TP53INP1, TTLL7, WNK2, ZFAND5, ZFP36L1, ZNF185, ZNF398

GAUSSMANN_MLL_AF4_FUSION_TARGETS_G_DN
Down-regulated genes from the set G (Fig. 5a): specific to cells expressing both MLL-AF4 and AF4-MLL fusion proteins. Source: Table GS. Study organism: Mus musculus.
34 genes: RNF128, NSD2, CCDC91, TMEM243, DUS4L, CPOX, ARL14EP, WDR62, DGCR6, RAB39B, AKR1B1, CHST1, GPR19, CST6, PCK2, SERPINB8, CPEB1, NMT2, ZCCHC2, ELMO1, ING5, VCAN, GCH1, DYRK3, MEGF10, ETV1, RPS6KA2, WNT4, AHNAK, FAM171B, ESS2, SLC6A8, LRCH2, MTM1

GAUSSMANN_MLL_AF4_FUSION_TARGETS_G_UP
Up-regulated genes from the set G (Fig. 5a): specific to cells expressing both MLL-AF4 and AF4-MLL fusion proteins. Source: Table GS. Study organism: Mus musculus.
248 genes: ITIH2, CSTF2T, PDZD11, ANP32A, CRMP1, TMEM144, GML, MRGPRF, BBS7, GPR162, IGDCC3, MGST2, PAQR5, ASCC1, MS4A6A, RAPGEF3, LRRC8A, TSLP, CYRIA, NFYC, SIX2, LYRM9, CS, PRMT7, PHF14, PRXL2B, SELP, FOXQ1, ADAM6, FBN2, SPIRE1, NCALD, NUDT14, AQP5, PDCL, UBE2L6, UBD, TRABD2B, ARHGEF17, ATG7, POLQ, MPPED2, ANG, UBL4B, CD40, FLI1, SYT13, H3C14, ACTA2, PALLD, EMB, REP15, MXRA8, CD48, EGFL7, EMID1, TNIP2, TMED6, KDM5D, CELF4, CCDC92B, CLMP, SH2D5, CHD1L, ST6GALNAC2, MCU, LASP1NB, KYAT1, EPB41, ANGPT1, SLCO6A1, GBP6, TMEM53, NEGR1, POU3F2, HSD17B11, EBF3, THBS1, CXCL3, NPVF, FOXJ1, CBR1, SLC18B1, SCUBE2, DAAM2, LIN7B, PDZK1IP1, OPRM1, MFRP, NANOG, NIPA1, GRHL3, LYPD6, SLC35D3, C1D, COG5, ADAM8, CEL, NDN, IGF1, TMCO2, GABRE, AGPS, ALDH6A1, PRKG1, ZBTB47, RSU1, CYP2A6, STYXL2, LPIN3, ADH1A, CTNND2, ZNF670, ROR2, MAPT, CHGB, DOCK8, TMSB10, NFIB, LYVE1, C1QTNF5, IAH1, PHYHD1, METAP2, PTPN5, UGT2B4, RNFT1, MMP10, CLCN5, UROC1, RAI14, SORCS1, TCEANC2, MSL3B, TTC3, CFAP119, FIBIN, VTA1, C1QTNF6, DHH, SYTL2, GAP43, DOCK10, LRRC71, ATP9A, ST8SIA5, ST18, DEPP1, UBAP2, IQUB, TSHZ1, EGR2, RBP1, SF3B6, TMEM59L, SNAPC3, LY6G6C, RHO, CPSF4L, PSMB11, PTPRO, GPALPP1, MGLL, IRAK4, NFX1, PRPF38A, MFHAS1, SUB1, ZSWIM7, DUSP22, NOL4L, BAZ2B, CCDC187, TNFRSF25, FBXO32, NDNF, CYP2F1, CEBPA, LRAT, PDK2, ZBTB42, MUSTN1, TRIP11, CHODL, SYT11, ABTB1, PCDHB5, TMEM238L, EYA3, CREBRF, GNG4, FRRS1L, UBL3, GDPD2, TTC34, PLP2, EPHA7, BMF, P2RX5, OR11H4, ANKDD1B, ANLN, UCHL1, SPARCL1, NTF4, UBA6, RELN, ZPBP, ABL1, NF1, AVL9, SLC26A2, ARID5B, EIF2S1, CCN3, TET1, PEG10, APP, SH2D1B, OSR2, MUC16, DEFB110, DHRS3, RAMP3, NRARP, ENKUR, SESN3, IL17RE, C3, P2RX6, PTPN3, RNF122, CSN1S2AP, SRPK3, RAB38, VDR, ZBTB1, PGPEP1L, CRTAM, AGR2, LRRC49, SPON2, CYP1B1, NSG1, INPP5K, KAT6A, B3GNT6, LCE1B
